Gene list: peptidyl-proline 4-dioxygenase activity
Species: Homo sapiens
Database: Harmonizome dataset GO Molecular Function Annotations 2015
Description: Catalysis of the reaction: peptidyl L-proline + 2-oxoglutarate + O2 = peptidyl trans-4-hydroxy-L-proline + succinate + CO2. (Gene Ontology, GO_0031545)
Link: http://amigo.geneontology.org/amigo/term/GO:0031545
Set type: molecular function

Genes (9):
PDIA2, EGLN1, EGLN2, PDILT, P4HA1, P4HA3, P4HB, P4HA2, EGLN3
